Organism: Homo sapiens
Source: Harmonizome dataset GO Molecular Function Annotations 2015
Set type: molecular function

Genes (46):
- TJP2 (tight junction protein 2)
- AK6 (adenylate kinase 6)
- UCKL1 (uridine-cytidine kinase 1 like 1)
- AK9 (adenylate kinase 9)
- CMPK2 (cytidine/uridine monophosphate kinase 2)
- TK1 (thymidine kinase 1)
- AK7 (adenylate kinase 7)
- CASK (calcium/calmodulin dependent serine protein kinase)
- DLG2 (discs large MAGUK scaffold protein 2)
- UCK1 (uridine-cytidine kinase 1)
- GUK1 (guanylate kinase 1)
- PNKP (polynucleotide kinase 3'-phosphatase)
- AK1 (adenylate kinase 1)
- DLG4 (discs large MAGUK scaffold protein 4)
- TK2 (thymidine kinase 2)
- DLG3 (discs large MAGUK scaffold protein 3)
- MPP2 (MAGUK p55 scaffold protein 2)
- NME8 (NME/NM23 family member 8)
- AK5 (adenylate kinase 5)
- NDUFA10 (NADH:ubiquinone oxidoreductase subunit A10)
- NT5C2 (5'-nucleotidase, cytosolic II)
- NME7 (NME/NM23 family member 7)
- AK3 (adenylate kinase 3)
- MAGI3 (membrane associated guanylate kinase, WW and PDZ domain containing 3)
- CLP1 (cleavage factor polyribonucleotide kinase subunit 1)
- DCK (deoxycytidine kinase)
- AK2 (adenylate kinase 2)
- MPP3 (MAGUK p55 scaffold protein 3)
- NME4 (NME/NM23 nucleoside diphosphate kinase 4)
- N4BP2 (NEDD4 binding protein 2)
- NME3 (NME/NM23 nucleoside diphosphate kinase 3)
- DLG1 (discs large MAGUK scaffold protein 1)
- CMPK1 (cytidine/uridine monophosphate kinase 1)
- RP2 (RP2 activator of ARL3 GTPase)
- ADK (adenosine kinase)
- NOL9 (nucleolar protein 9)
- MPP1 (MAGUK p55 scaffold protein 1)
- DGUOK (deoxyguanosine kinase)
- CARD11 (caspase recruitment domain family member 11)
- UCK2 (uridine-cytidine kinase 2)
- DTYMK (deoxythymidylate kinase)
- NME9 (NME/NM23 family member 9)
- NME6 (NME/NM23 nucleoside diphosphate kinase 6)
- NME1 (NME/NM23 nucleoside diphosphate kinase 1)
- NME5 (NME/NM23 family member 5)
- AK8 (adenylate kinase 8)

Set: nucleobase-containing compound kinase activity
Catalysis of the transfer of a phosphate group, usually from ATP or GTP, to a nucleobase, nucleoside, nucleotide or polynucleotide substrate. (Gene Ontology, GO_0019205)
Link: http://amigo.geneontology.org/amigo/term/GO:0019205
